# MAPK12

Organism: Homo sapiens
Source: Harmonizome dataset PhosphoSitePlus Substrates of Kinases
Set type: kinase
Association: substrate-kinase associations from low-throughput or high-throughput phosphoproteomics data
Measurement: association by data aggregation

mitogen-activated protein kinase 12. Activation of members of the mitogen-activated protein kinase family is a major mechanism for transduction of extracellular signals. Stress-activated protein kinases are one subclass of MAP kinases. The protein encoded by this gene functions as a signal transducer during differentiation of myoblasts to myotubes. [provided by RefSeq, Jul 2008] (NCBI Entrez Gene Database, 6300)

Genes (6):
CCND3, DLG1, HTRA2, MAPK12, MAPT, PTPN3

Link: http://www.ncbi.nlm.nih.gov/gene/6300
